Organism: Homo sapiens
Source: Harmonizome dataset GeneRIF Biological Term Annotations
Set type: biological term
Association: gene-biological term associations from literature-supported statements describing functions of genes
Measurement: association by literature curation

Genes (28):
APC APEX1 ATM BCHE BRAF BRCA2 CFL1 EGFR ERCC2 GSTP1 HPCA JAK2 KLF4 MGMT MLH1 MSH2 NDRG1 NFKB1 PARP1 PCNA PML RUNX1 SOD2 STAT3 TP53
WRN XRCC1 YAP1

Gene list: alkylating
